# histone H3T45 kinase activity

Organism: Canis lupus familiaris
Source: Gene Ontology annotations
Aspect: molecular function
Evidence codes: IEA electronic annotation

Catalysis of the reaction: histone H3-threonine (position 45) + ATP = histone H3-phosphothreonine (position 45) + ADP. This reaction is the addition of a phosphate group to the threonine residue at position 45 of histone H3.

Genes annotated directly (1):
- DYRK1A (dual specificity tyrosine phosphorylation regulated kinase 1A): enables, IEA

Identifier: GO:0140857
Synonyms: histone kinase activity (H3-T45 specific); histone threonine kinase activity (H3-T45 specific); histone-threonine kinase activity (H3-T45 specific)
Parent terms: is a protein serine/threonine kinase activity; is a histone H3 kinase activity
